GO0043270 positive regulation of ion transport
Homo sapiens, miEAA, miRWalk GO mature

microRNAs (2):
hsa-miR-107, hsa-miR-335-5p
